enzyme regulator activity
Candida albicans SC5314, Gene Ontology annotations

A molecular function regulator that modulates a catalytic activity.

Identifier: GO:0030234
Synonyms: catalytic regulator activity; enzyme modulator
Parent terms: is a molecular function regulator activity
Child terms with annotated genes: enzyme inhibitor activity (14); enzyme activator activity (87); cyclase regulator activity (2); kinase regulator activity (40); phosphatase regulator activity (25); ubiquitin-protein transferase regulator activity (3); nucleoside-triphosphatase regulator activity (86); peptidase regulator activity (6); inositol phosphoceramide synthase regulator activity (1); methyltransferase regulator activity (1); acetolactate synthase regulator activity (1)
Aspect: molecular function
Evidence codes: IBA biological aspect of ancestor; IEA electronic annotation

Genes annotated directly (4):
- RPN3 (proteasome regulatory particle lid subunit): enables, IEA
- RPN2 (proteasome regulatory particle base subunit): enables, IEA
- RPN1 (proteasome regulatory particle base subunit): enables, IEA
- DPM2 (Dpm2p): enables, IEA; IBA

Genes annotated directly: enables, IBA (4):
- ILV6 (acetolactate synthase regulatory subunit)
- ARP5
- COX13 (cytochrome c oxidase subunit VIa)
- CAALFM_C210820CA (tRNA methylation protein)

Further genes annotated to more specific terms (178):
AGE1, AGE2, AGE3, ASC1, ATG13, ATG17, BCY1, BEM2, BEM3, BLM3, BPH1, BUB2, BUD2, BUD5, BUR2, CAALFM_C101820CA, CAALFM_C101840CA, CAALFM_C102090CA, CAALFM_C103260WA, CAALFM_C104090CA, CAALFM_C108680CA, CAALFM_C109320CA, CAALFM_C110960WA, CAALFM_C113650CA, CAALFM_C114020WA,
CAALFM_C114190CA, CAALFM_C114350WA, CAALFM_C202840CA, CAALFM_C202870WA, CAALFM_C204740CA, CAALFM_C207620WA, CAALFM_C208740WA, CAALFM_C208840WA, CAALFM_C300170CA, CAALFM_C301070CA, CAALFM_C302080WA, CAALFM_C302720WA, CAALFM_C302760CA, CAALFM_C302920WA, CAALFM_C303830WA, CAALFM_C304870WA, CAALFM_C305510WA, CAALFM_C307170CA, CAALFM_C400170WA, CAALFM_C402340WA, CAALFM_C402860WA, CAALFM_C405330CA, CAALFM_C405790WA, CAALFM_C405970WA, CAALFM_C406150CA,
CAALFM_C500760WA, CAALFM_C501260WA, CAALFM_C501870WA, CAALFM_C600760WA, CAALFM_C601380CA, CAALFM_C601480WA, CAALFM_C701660CA, CAALFM_C702090CA, CAALFM_C702780WA, CAALFM_C703480WA, CAALFM_CR00110WA, CAALFM_CR01490CA, CAALFM_CR03960CA, CAALFM_CR05900WA, CAALFM_CR07190WA, CAALFM_CR07470WA, CAALFM_CR08290WA, CAALFM_CR08350WA, CAALFM_CR08680CA, CAALFM_CR10390WA, CCH1, CCN1, CDC20, CDC24, CDC42,
CDC55, CDH1, CHS4, CKB1, CKB2, CKS1, CLB2, CLB4, CLG1, CLN3, CNB1, CSC25, DAP1, DBF4, DCK1, DCK2, DOM34, EFB1, ERF1, EST1, GCD1, GCD6, GCD7, GCN1, GCN3,
GDI1, GEA2, GPA2, GVP36, GYP1, GYP2, GYP5, GYP7, GYP8, HYM1, IQG1, IRA2, KEL1, KEX2, KIC1, LRG1, LTE1, LYS5, MGE1, MID1, MOB1, MOB2, MON2, MSI3, NAA25,
NPR2, PCL1, PCL2, PCL5, PCL7, PFY1, PHO80, POL30, PSY2, PSY4, RCN1, RDI1, RGA2, RGD1, RGD3, RHB1, RIM1, RNA1, ROM2, RPN13, RPP1A, RPP1B, RRD1, RTS1, SAC7,
SAK1, SAP155, SAP190, SDS22, SDS24, SEC12, SEC2, SEC23, SEC7, SHP1, SNF4, SNL1, SOL1, SPO7, SRO77, SRV2, SSN8, SST2, TAP42, TFB3, TFS1, TIF5, TIP41, TPD3, TSC2,
TUS1, VPS9, YRB1
